Disease: Huntington's disease-like 2
Species: Rattus norvegicus
Database: Alliance of Genome Resources disease annotations
Description: A neurodegenerative disease characterized by involuntary movements and abnormalities of voluntary movements, psychiatric symptoms, weight loss, and dementia with onset in the fourth decade and death about 20 years after disease onset, and has material basis in autosomal dominant inheritance of heterozygous expansion of a CAG/CTG repeat in the junctophilin-3 gene (JPH3) on chromosome 16q24.
Identifier: DOID:0090104
Synonyms: HDL2; Huntington Disease-Like 2; JPH3-RELATED CONDITION
Parent terms: is a choreatic disease; is a neurodegenerative disease; is a dementia; is a cognitive disorder; is a Nervous System Heredodegenerative Disorders
Evidence codes: IEA electronic annotation

Associated genes (1):
- Jph3 (junctophilin 3): implicated via orthology, IEA based on JPH3 (Hsa)
